Organism: Homo sapiens
Source: Gene Ontology annotations
Aspect: biological process
Evidence codes: IEA electronic annotation; IMP mutant phenotype; ISS sequence or structural similarity; TAS traceable author statement

Genes annotated directly (9):
- EPC1 (enhancer of polycomb 1): involved in, IMP PMID:28694333
- H1-7 (H1.7 linker histone): involved in, ISS PMID:15710904
- KAT5 (lysine acetyltransferase 5): involved in, IEA
- PRM1 (protamine 1): involved in, IEA
- SELENOF (selenoprotein F): involved in, IEA
- SRPK1 (SRSF protein kinase 1): involved in, TAS PMID:21205200
- SYCP3 (synaptonemal complex protein 3): involved in, IMP PMID:14643120
- TNP1 (transition protein 1): involved in, ISS
- TNP2 (transition protein 2): involved in, ISS

Genes annotated directly: involved in, ISS; IEA (8):
BRDT, H2BC1, TSSK6, CHD5, PIWIL1, RNF8, PSME4, CCER1

GO term: sperm DNA condensation
The progressive compaction of the spermatid chromatin so that it reaches a level of condensation that is not compatible with nuclear activities such as transcription or DNA replication.
Identifier: GO:0035092
Synonyms: sperm chromatin condensation
Parent terms: is a chromatin organization; part of spermatid nucleus differentiation
